Organism: Caenorhabditis remanei
Source: WormBase anatomy annotations

Genes expressed here (2):
- Cre-gcy-8: WBPaper00046365
- Cre-gcy-18.1: WBPaper00046365

Structure: AFDL
Amphid finger cell, neuron associated with amphid sheath
Identifier: WBbt:0003993
Parent terms: is a lateral ganglion left neuron; is a AFD; is a head neuron; is a embryonic cell; part of amphid left sensillum
